1,4-alpha-glucan branching enzyme activity
Danio rerio, Gene Ontology annotations

Catalysis of the transfer of a segment of a (1->4)-alpha-D-glucan chain to a primary hydroxyl group in a similar glucan chain.

Identifier: GO:0003844
Synonyms: 1,4-alpha-D-glucan:1,4-alpha-D-glucan 6-alpha-D-(1,4-alpha-D-glucano)-transferase activity; 1,4-glucan-6-(1,4-glucano)-transferase activity
Parent terms: is a hexosyltransferase activity
Aspect: molecular function
Evidence codes: IEA electronic annotation

Genes annotated directly (2):
- gbe1a (1,4-alpha-glucan branching enzyme 1a): enables, IEA
- gbe1b (1,4-alpha-glucan branching enzyme 1b): enables, IEA
